Organism: Mus musculus
Source: MSigDB 2026.2.Mm, Mammalian Phenotype Ontology

Members (7):
Cd151, Wt1, Bbs10, Foxc2, Itga3, Lmx1b, Podxl

Gene set: MP_ABSENT_PODOCYTE_FOOT_PROCESS
absence of the footlike extension of podocytes that interdigitate with one another to form the walls of the glomerular capillaries
Exact source: MP:0008138
